Relations of Homo sapiens UMODL1 in curated interaction databases, through Pathway Commons

UMODL1 interacts with ANKLE2 (BioGRID) [PMID 33961781]; APAF1 (BioGRID) [PMID 33961781]; C15orf39 (BioGRID) [PMID 33961781]; C2CD2L (BioGRID) [PMID 33961781]; DNAJB5 (BioGRID) [PMID 33961781]; FNDC3A (BioGRID) [PMID 33961781]; ITPRID2 (BioGRID) [PMID 33961781]; MAP3K7 (BioGRID) [PMID 33961781]; PKMYT1 (BioGRID) [PMID 33961781]; SNX3 (BioGRID) [PMID 33961781]; THAP11 (BioGRID) [PMID 33961781]; TYW1 (BioGRID) [PMID 33961781].